Organism: Homo sapiens
Source: Harmonizome dataset Pathway Commons Protein-Protein Interactions
Set type: interacting protein
Association: protein-protein associations from low-throughput or high-throughput protein-protein interaction data
Measurement: association by data aggregation

Genes (9):
- CIAO1 (cytosolic iron-sulfur assembly component 1)
- LMNA (lamin A/C)
- ELAVL1 (ELAV like RNA binding protein 1)
- CIAO2B (cytosolic iron-sulfur assembly component 2B)
- UBC (ubiquitin C)
- SUZ12 (SUZ12 polycomb repressive complex 2 subunit)
- MMS19 (MMS19 cytosolic iron-sulfur assembly component)
- HNF4A (hepatocyte nuclear factor 4 alpha)
- NRF1 (nuclear respiratory factor 1)

Set: CDKAL1
CDK5 regulatory subunit associated protein 1-like 1. The protein encoded by this gene is a member of the methylthiotransferase family. The function of this gene is not known. Genome-wide association studies have linked single nucleotide polymorphisms in an intron of this gene with susceptibilty to type 2 diabetes. [provided by RefSeq, May 2010] (NCBI Entrez Gene Database, 54901)
Link: http://www.ncbi.nlm.nih.gov/gene/54901
